# branchiootorenal syndrome 1

Organism: Drosophila melanogaster
Source: Alliance of Genome Resources disease annotations
Evidence codes: IEA electronic annotation

A branchiootorenal syndrome that has material basis in heterozygous mutation in the EYA1 gene on chromosome 8q13.3.

Associated genes (1):
- eya (eyes absent): implicated via orthology, IEA based on EYA1 (Hsa)

Identifier: DOID:0111423
Synonyms: BOR1
Parent terms: is a branchiootorenal syndrome
